negative regulation of potassium ion transport
Gallus gallus, Gene Ontology annotations

Any process that stops, prevents, or reduces the frequency, rate or extent of the directed movement of potassium ions (K+) into, out of or within a cell, or between cells, by means of some agent such as a transporter or pore.

Identifier: GO:0043267
Synonyms: down regulation of potassium ion transport; down-regulation of potassium ion transport; downregulation of potassium ion transport; negative regulation of K+ transport; negative regulation of potassium transport
Parent terms: is a regulation of potassium ion transport; is a negative regulation of monoatomic ion transport
Regulates: negatively regulates potassium ion transport
Child terms with annotated genes: negative regulation of potassium ion transmembrane transport (4)
Aspect: biological process
Evidence codes: IEA electronic annotation

Genes annotated directly (3):
- CASQ2 (calsequestrin 2): involved in, IEA
- PTK2B (protein tyrosine kinase 2 beta): involved in, IEA
- ACTN2 (actinin alpha 2): involved in, IEA

Further genes annotated to more specific terms (4):
- CAV1 (caveolin 1)
- KCNE5 (potassium voltage-gated channel subfamily E regulatory subunit 5)
- KCNH2 (potassium voltage-gated channel subfamily H member 2)
- NEDD4 (NEDD4 E3 ubiquitin protein ligase)
